# cellular response to glycoprotein (GO:1904588)

Organism: Mus musculus
Source: miEAA, GO Annotations indirect mature

microRNAs (4):
mmu-miR-135a-5p, mmu-miR-135b-5p, mmu-miR-335-3p, mmu-miR-543-3p
